Organism: Caenorhabditis elegans
Source: Gene Ontology annotations
Aspect: biological process
Evidence codes: IBA biological aspect of ancestor

Genes annotated directly (1):
- Y53F4B.1 (Protein kinase domain-containing protein): involved in, IBA

GO term: necroptotic signaling pathway
The series of molecular signals which triggers the necroptotic death of a cell. The pathway starts with reception of a signal, is characterized by activation of receptor-interacting serine/threonine-protein kinase 1 and/or 3 (RIPK1/3, also called RIP1/3), and ends when the execution phase of necroptosis is triggered.
Identifier: GO:0097527
Synonyms: necroptosis signaling pathway; necroptotic signal transduction
Parent terms: is a signal transduction; part of necroptotic process
